Organism: Sus scrofa
Source: Gene Ontology annotations
Aspect: molecular function
Evidence codes: IBA biological aspect of ancestor; IEA electronic annotation

Genes annotated directly (1):
- PLD6: enables, IBA; IEA

GO term: cardiolipin phospholipase D activity
Catalysis of the reaction: a cardiolipin + H2O = a 1,2-diacyl-sn-glycero-3-phospho-(1'-sn-glycerol) + a 1,2-diacyl-sn-glycero-3-phosphate + H(+).
Identifier: GO:0035755
Parent terms: is a D-type glycerophospholipase activity
